Organism: Mus musculus
Source: miEAA, GO Annotations indirect mature

microRNAs (1):
mmu-miR-376a-3p

microRNA set: purine-specific mismatch base pair DNA N-glycosylase activity (GO:0000701)
